GO term: cAMP biosynthetic process
Species: Caenorhabditis elegans
Database: Gene Ontology annotations
Description: The chemical reactions and pathways resulting in the formation of the nucleotide cAMP (cyclic AMP, adenosine 3',5'-cyclophosphate).
Identifier: GO:0006171
Synonyms: 3',5' cAMP biosynthesis; 3',5' cAMP biosynthetic process; 3',5'-cAMP biosynthesis; 3',5'-cAMP biosynthetic process; adenosine 3',5'-cyclophosphate biosynthesis; adenosine 3',5'-cyclophosphate biosynthetic process
Parent terms: is a purine ribonucleotide biosynthetic process; is a cyclic nucleotide biosynthetic process; is a cAMP metabolic process
Aspect: biological process
Evidence codes: IBA biological aspect of ancestor; IEA electronic annotation

Genes annotated directly (1):
- acy-4 (adenylate cyclase): involved in, IEA; IBA

Genes annotated directly: involved in, IBA (4):
- acy-3 (adenylate cyclase)
- exc-12 (Protein PNS1)
- acy-2 (adenylate cyclase)
- acy-1 (adenylate cyclase)
